HP_ENDOCARDIAL_FIBROSIS
Homo sapiens, MSigDB 2026.2.Hs, Human Phenotype Ontology

Endocardial fibrosis. The presence of excessive connective tissue in the endocardium. [https://orcid.org/0000-0002-0736-9199, PMID:29043203]

Exact source: HP:0006685

Members (7):
- ACTN2 (actinin alpha 2)
- DNM1L (dynamin 1L)
- LDB3 (LIM domain binding 3)
- MYL3 (myosin light chain 3)
- PDGFRA (platelet derived growth factor receptor alpha)
- SP110 (SP110 nuclear body protein)
- VCL (vinculin)
